Disease: partial androgen insensitivity syndrome
Species: Rattus norvegicus
Database: Alliance of Genome Resources disease annotations
Description: An androgen insensitivity syndrome that is characterized by a 46,XY karyotype and testes that produce age-appropriate androgen levels but have undermasculinized external genitalia due to defects in androgen action.
Identifier: DOID:0080776
Synonyms: ANDROGEN INSENSITIVITY, PARTIAL, WITH OR WITHOUT BREAST CANCER; FAMILIAL INCOMPLETE MALE PSEUDOHERMAPHRODITISM, TYPE 1; PAIS; partial androgen insensitivities; Partial Androgen Insensitivity; Partial Androgen-Insensitivity Syndromes
Parent terms: is a X-linked recessive disease; is a androgen insensitivity syndrome
Evidence codes: IEA electronic annotation

Associated genes (1):
- Ar (androgen receptor): implicated via orthology, IEA based on AR (Hsa)
